RRN3 (Saccharomyces cerevisiae): relations recorded in curated interaction databases

RRN3 interacts with CCR4 (BioGRID) [PMID 29158339]; NAF1 (IntAct) [PMID 14690591]; NOP53 (BioGRID) [PMID 18631361]; RPL30 (IntAct) [PMID 16429126]; RPL35A (IntAct) [PMID 16429126]; RPL7A (IntAct) [PMID 16429126]; SSA1 (IntAct) [PMID 16429126, 19536198]; TAF12 (BioGRID) [PMID 12015311].